positive regulation of membrane potential
Homo sapiens, miEAA, miRPathDB GO Biological process mature

microRNAs (7):
- hsa-miR-29b-3p
- hsa-miR-125b-5p
- hsa-miR-708-5p
- hsa-miR-1296-5p
- hsa-miR-126-3p
- hsa-miR-125a-5p
- hsa-miR-184
